Endothelial cells (aorta)
Mus musculus, PanglaoDB

Organ: Vasculature
Germ layer: Mesoderm

Canonical markers (2):
Bmx, Ehd3

Other markers (92):
Ace, Ackr3, Adh1, Adh7, Amigo2, Aph1b, Arhgef15, Arl4d, Atl2, Atp2a3, Bace2, Bmp4, Bmp6, Ca8, Calcrl, Chst12, Clec1a, Cmklr1, Col4a3, Col4a4, Cpq, Cracr2b, Cyp1b1, Cytl1, Dennd5b,
Dhh, Efnb2, Emilin1, Enpp4, Ephx2, Fas, Fgd5, Fkbp7, Foxc2, Fzd4, Gask1b, Gimap4, Gja5, Gkn3, Gstt1, Gxylt2, H2-Q6, Hey2, Hfe, Hyal2, Itga5, Itga9, Itgb4, Itgbl1, Kazald1,
Klk10, Klk8, Lamb2, Lmcd1, Lox, Mall, Marveld1, Mical2, Nkx2-3, Nos3, Npr1, Nr1d1, Ntn1, Nxn, P3h3, Pcolce2, Pde3a, Pdia5, Per3, Pi16, Pkn3, Procr, Ptgis, Ptprj, She,
Smad6, Smoc1, Sod3, Sox18, Stab1, Stxbp6, Sulf1, Sult1a1, Synpo, Tamalin, Thbd, Tmem184b, Tmtc1, Tmtc2, Tns2, Trim47, Wbp1l
